GW567808A
Homo sapiens, Probes & Drugs

Targets (4):
- CDC42BPG (CDC42 binding protein kinase gamma): inhibitor; biochemical pActivity 5.74
- EGFR (epidermal growth factor receptor): inhibitor; biochemical pActivity 6.0
- ERBB2 (erb-b2 receptor tyrosine kinase 2): biochemical pActivity 6.44
- FLT3 (fms related receptor tyrosine kinase 3): inhibitor; biochemical pActivity 5.84
